Organism: Sus scrofa
Source: TISSUES (Jensen lab), experiments channel; confidence from 1 to 5 (part 1 of 3)
Aspect: BrendaTissueOBO

Genes annotated directly (3):
- GLI4 (GLI family zinc finger 4): confidence 2, Aarhus | confidence 0, Aarhus
- ZNF397 (zinc finger protein 397): confidence 1, Aarhus | confidence 0, Aarhus
- ZNF454 (zinc finger protein 454): confidence 1, Aarhus | confidence 0, Aarhus

Genes annotated directly: confidence 1, Aarhus (4956):
A0A286ZHX0_PIG, A0A286ZLJ2_PIG, A0A286ZTM7_PIG, A0A287BAP6_PIG, A0A287BDP1_PIG, A0A287BKE9_PIG, A0A287BS73_PIG, A0A480K168_PIG, A0A5G2QDW9_PIG, A0A5G2QHM0_PIG, A0A5G2QKY7_PIG, A0A5G2QXZ6_PIG, A0A5G2R996_PIG, A4GALT, AACS, AAR2, AARS2, AASDHPPT, AATF, ABCA3, ABCB1, ABCB10, ABCB6, ABCB7, ABCB8,
ABCB9, ABCC5, ABCC8, ABCD1, ABCD3, ABCE1, ABCF3, ABCG1, ABCG4, ABHD1, ABHD13, ABHD17B, ABHD17C, ABHD2, ABHD4, ABHD5, ABHD6, ABI1, ABI2, ABI3BP, ABITRAM, ABL1, ABLIM1, ABLIM2, ABLIM3,
ABRACL, ABRAXAS1, ABRAXAS2, ABTB1, ABTB2, ABTB3, ACAA2, ACACA, ACAD10, ACAD11, ACAD9, ACADL, ACADM, ACADS, ACADSB, ACADVL, ACAP2, ACAP3, ACBD4, ACBD5, ACE, ACER3, ACIN1, ACKR3, ACO1,
ACOT4, ACOT6, ACOT9, ACOX1, ACOX3, ACP2, ACP4, ACP6, ACP7, ACSF3, ACSL4, ACSS2, ACSS3, ACTA2, ACTC1, ACTN1, ACTN2, ACTR10, ACTR5, ACTR6, ACTR8, ACVR1, ACVR1B, ACVR2A, ACVRL1,
ACY1, ADA, ADAM10, ADAM11, ADAM15, ADAM17, ADAM22, ADAM23, ADAM9, ADAMTS4, ADAMTSL2, ADAR, ADARB1, ADCK2, ADCK5, ADCY1, ADCY3, ADCY5, ADCY6, ADCY9, ADCYAP1, ADD2, ADGRA3, ADGRB3, ADGRE5,
ADGRF5, ADGRG1, ADGRL1, ADGRL2, ADGRV1, ADHFE1, ADIPOR2, ADK, ADNP, ADO, ADORA3, ADPGK, ADPRS, ADRA1B, ADRA1D, ADRA2C, ADRB1, ADSL, ADSS2, AEBP1, AEBP2, AEN, AFDN, AFF2, AFTPH,
AGA, AGAP1, AGBL5, AGFG1, AGFG2, AGGF1, AGK, AGO1, AGPAT2, AGPAT5, AGPS, AGRN, AGTPBP1, AHCY, AHCYL2, AHI1, AHSA2, AIDA, AIFM2, AIFM3, AIG1, AIMP1, AIMP2, AK3, AK4,
AK8, AKAP12, AKAP5, AKAP8, AKAP8L, AKAP9, AKIP1, AKIRIN2, AKR7A2, AKT1S1, AKT2, ALB, ALCAM, ALDH16A1, ALDH18A1, ALDH1A1, ALDH1B1, ALDH1L2, ALDH4A1, ALDH5A1, ALDH6A1, ALDH9A1, ALG10, ALG12, ALG3,
ALG5, ALKBH7, AMBRA1, AMER3, AMIGO1, AMIGO2, AMIGO3, AMMECR1L, AMOT, AMOTL1, AMOTL2, AMZ1, AMZ2, ANAPC10, ANAPC5, ANAPC7, ANGEL1, ANGEL2, ANGPTL2, ANK1, ANKFY1, ANKHD1, ANKIB1, ANKRA2, ANKRD11,
ANKRD12, ANKRD13A, ANKRD13B, ANKRD13D, ANKRD17, ANKRD24, ANKRD27, ANKRD28, ANKRD29, ANKRD34C, ANKRD40, ANKRD42, ANKRD54, ANKRD9, ANKS3, ANKZF1, ANLN, ANO10, ANO4, ANO5, ANOS1-2, ANTKMT, ANTXR1, ANTXR2, ANXA1,
ANXA4, AP1AR, AP1G1, AP1M1, AP1S2, AP3B1, AP3M1, AP3S2, AP5Z1, APBA2, APBB1IP, APBB2, APBB3, APC, APC2, APEH, APEX2, APH1B, API5, APIP, APOO, APPBP2, APPL2, AQP11, ARAF,
ARAP1, ARAP2, AREL1, ARF3, ARFGAP2, ARFGAP3, ARFGEF1, ARFGEF2, ARFIP1, ARHGAP12, ARHGAP25, ARHGAP29, ARHGAP32, ARHGAP39, ARHGAP4, ARHGAP45, ARHGAP5, ARHGEF10L, ARHGEF11, ARHGEF12, ARHGEF18, ARHGEF26, ARHGEF3, ARHGEF37, ARHGEF6,
ARID1A, ARID1B, ARID4A, ARID4B, ARID5B, ARIH2, ARL11, ARL4A, ARL4D, ARL6, ARL6IP4, ARL6IP6, ARL9, ARMC1, ARMC5, ARMC6, ARMC8, ARMH3, ARMH4, ARNT, ARPC1B, ARPP21, ARRDC2, ARRDC3, ARSK,
ASAH1, ASAP1, ASB1, ASB13, ASB18, ASB6, ASB8, ASCC1, ASCC3, ASH1L, ASH2L, ASIC1, ASL, ASNS, ASNSD1, ASPA, ASPHD2, ASS1, ASTN1, ASTN2, ASXL1, ATAD1, ATAD3A, ATAT1, ATF2,
ATF5, ATF6, ATF7IP, ATG10, ATG12, ATG16L1, ATG16L2, ATG2A, ATG4A, ATG4C, ATG4D, ATG7, ATIC, ATL1, ATL2, ATOSA, ATOSB, ATP11B, ATP13A1, ATP2A3, ATP2B4, ATP6V0E1, ATP6V1C2, ATP6V1D, ATP8A1,
ATP8B2, ATP9B, ATRAID, ATRN, ATRNL1, ATRX, ATXN1, ATXN2, ATXN3, ATXN7L2, AUTS2, AVL9, AVP, AVPI1, AXIN1, AXIN2, AZI2, B3GALNT1, B3GALT4, B3GALT6, B3GAT2, B3GLCT, B3GNT2, B4GALT3, B4GALT5,
B4GALT6, B4GALT7, B9D2, BABAM2, BAG1, BAG2, BAG3, BAHD1, BAIAP3, BAK1, BAMBI, BANP, BAZ1B, BAZ2A, BBS2, BBS4, BBS7, BCAM, BCAR1, BCAR3, BCAS3, BCAT2, BCKDHB, BCL11A, BCL2L13,
BCL6, BCL7A, BCL7B, BCL7C, BCL9, BCL9L, BCLAF1, BCOR, BDNF, BET1, BET1L, BEX5, BFAR, BFSP1, BFSP2, BHLHE41, BICDL1, BICRA, BICRAL, BID, BIN2, BIRC6, BIVM, BLMH, BLOC1S2,
BLOC1S5, BLTP1, BLTP2, BLTP3B, BLZF1, BMAL1, BMI1, BMP2K, BMP6, BMP7, BMPR1A, BMPR2, BMS1, BNIP1, BOD1L1, BORCS6, BORCS7, BPNT1, BPNT2, BRCC3, BRD10, BRD3, BRD4, BRD8, BRINP3,
BRIX1, BRMS1, BRMS1L, BROX, BRPF1, BRPF3, BSDC1, BSN, BTBD17, BTBD9, BTG1, BTG3, BTRC, BUB3, BUD13, BZW2, C10orf90, C11orf1, C11orf54, C11orf80, C11orf97, C12H17orf75, C12orf10, C12orf29, C12orf4,
C12orf49, C12orf65, C14H12orf43, C15orf40, C16orf58, C16orf72, C16orf87, C18orf21, C18orf25, C19orf25, C19orf47, C19orf53, C1D, C1GALT1C1, C1H15orf61, C1orf115, C1orf131, C1orf21, C1orf74, C1QL3, C20orf194, C21orf91, C2CD2, C2H11orf98, C2orf49,
C2orf72, C2orf76, C2orf80, C3orf14, C3orf18, C4A, C4H8orf33, C4orf19, C5AR1, C5orf15, C5orf22, C5orf24, C6H1orf174, C6H1orf50, C6orf89, C8G, C8orf34, C8orf37, C8orf82, C9orf116, C9orf40, C9orf72, CAB39L, CABIN1, CABLES1,
CABLES2, CACFD1, CACHD1, CACNA1A, CACNA1D, CACNA1E, CACNA1G, CACNA1I, CACNA2D1, CACNA2D2, CACNA2D3, CACNB2, CACNG2, CACNG4, CACNG6, CACUL1, CADM2, CADPS, CADPS2, CALB1, CALB2, CALD1, CAMK1D, CAMK1G, CAMK2D,
CAMK4, CAMSAP2, CAMSAP3, CAND2, CAP1, CAPN15, CAPN5, CAPN7, CAPRIN2, CAPZA2, CARHSP1, CARM1, CARMIL1, CARMIL2, CARS1, CARS2, CASC3, CASD1, CASK, CASP6, CASP9, CAST, CASTOR1, CASTOR2, CATSPERZ,
CAV1, CAV2, CBARP, CBFA2T2, CBLL1, CBLN2, CBR3, CBR4, CBX1, CC2D1A, CC2D1B, CCAR1, CCAR2, CCDC107, CCDC12, CCDC120, CCDC126, CCDC149, CCDC190, CCDC22, CCDC25, CCDC28A, CCDC30, CCDC43, CCDC51,
CCDC59, CCDC6, CCDC61, CCDC66, CCDC71, CCDC71L, CCDC80, CCDC82, CCDC85A, CCDC88A, CCDC9, CCDC91, CCDC93, CCDC9B, CCHCR1, CCL25, CCM2, CCN1, CCN2, CCN3, CCNC, CCND1, CCND2, CCNDBP1, CCNE1,
CCNG1, CCNG2, CCNH, CCNK, CCNL1, CCNT2, CCNYL1, CCP110, CCPG1, CCR10, CCR5, CCS, CCSAP, CCSER2, CCZ1, CD14, CD1D, CD302, CD34, CD38, CD40, CD44, CD53, CD68, CD82,
CD83, CD93, CDADC1, CDC20, CDC23, CDC26, CDC27, CDC37L1, CDC40, CDC42BPA, CDC42BPB, CDC42EP2, CDC42EP4, CDC42SE1, CDC45, CDC5L, CDC73, CDH10, CDH11, CDH18, CDH20, CDH22, CDH24, CDH4, CDH6,
CDH8, CDH9, CDHR1, CDK10, CDK11, CDK13, CDK14, CDK17, CDK18, CDK19, CDK20, CDK2AP2, CDK5RAP2, CDK5RAP3, CDK8, CDKAL1, CDKL2, CDKL5, CDKN2AIP, CDPF1, CDR2L, CDS1, CDS2, CDT1, CDYL,
CEBPA, CEBPG, CEBPZ, CEBPZOS, CELF1, CELF2, CELF5, CELSR1, CENPS, CEP104, CEP120, CEP131, CEP164, CEP170, CEP19, CEP41, CEP43, CEP63, CEP68, CEP83, CEPT1, CERCAM, CERS4, CERS5, CERS6,
CERT1, CETN3, CFAP100, CFAP126, CFAP410, CFAP52, CFAP69, CFAP97, CFAP97D1, CFB, CFD, CFH, CFI, CGREF1, CGRRF1, CH25H, CHAC1, CHAC2, CHADL, CHAF1A, CHCHD1, CHCHD4, CHD2, CHD5, CHD6,
CHD8, CHDH, CHERP, CHFR, CHIC1, CHKA, CHL1, CHM, CHMP2B, CHMP4A, CHMP6, CHN2, CHORDC1, CHP1, CHPF2, CHRAC1, CHRD, CHRDL1, CHRM4, CHRNA7, CHST12, CHST15, CHUK, CHURC1, CIAO1,
CIAO3, CIAPIN1, CIART, CIBAR1, CIDEA, CIMIP1, CIT, CITED1, CITED4, CIZ1, CKAP4, CLASP1, CLCA2, CLCC1, CLCN2, CLCN6, CLEC16A, CLEC18, CLEC2D, CLEC3B, CLGN, CLINT1, CLIP1, CLIP4, CLK2,
CLK3, CLK4, CLMB, CLMP, CLN5, CLN6, CLPB, CLPP, CLPX, CLSTN2, CLUH, CLVS1, CLVS2, CLYBL, CMPK2, CMSS1, CMTM6, CMTM7, CMTR1, CNIH3, CNIH4, CNKSR3, CNMD, CNN1, CNNM2,
CNNM3, CNOT1, CNOT11, CNOT2, CNOT3, CNOT4, CNOT8, CNOT9, CNPPD1, CNPY3, CNR1, CNST, CNTF, CNTN4, CNTN6, COASY, COG2, COG3, COG5, COG6, COG7, COG8, COIL, COL11A2, COL18A1,
COL1A1, COL1A2, COL4A1, COL4A2, COLEC11, COLGALT2, COMMD10, COMMD2, COMMD4, COMMD8, COP1, COPB1, COPB2, COPG2, COPS2, COPZ2, COQ10B, COQ2, COQ4, COQ5, COQ6, COQ8A, CORO2B, CORO6, CORT,
COX15, COX16, COX18, COX19, COX6A2, CP, CPEB1, CPEB2, CPEB4, CPNE1, CPNE3, CPNE5, CPOX, CPQ, CPSF2, CPSF3, CPSF6, CPSF7, CPT1C, CPVL, CPXM2, CRACD, CRADD, CRAMP1, CRBN,
CREB1, CREBZF, CREG1, CRELD2, CREM, CRH, CRHBP, CRIM1, CRKL, CRLF3, CRLS1, CRSP3, CRTAC1, CRTC1, CRTC2, CRYBB2, CRYZ, CRYZL1, CS, CSAD, CSE1L, CSGALNACT1, CSK, CSNK1G3, CSNK2A1,
CSNK2A2, CSRNP1, CSTF1, CSTF2, CTBP2, CTCF, CTDNEP1, CTDP1, CTDSPL, CTNNA1, CTNNBL1, CTNND1, CTPS1, CTPS2, CTR9, CTSS, CTSZ, CTTNBP2, CTTNBP2NL, CUEDC1, CUEDC2, CUL2, CUL5, CUL7, CUL9,
CUTC, CUX1, CUX2, CWC27, CWF19L1, CWF19L2, CX3CR1, CXADR, CXCL12, CXCL16, CXorf38, CXorf56, CXXC1, CYB561, CYB561A3, CYB561D1, CYB561D2, CYB5D2, CYB5R4, CYBC1, CYBRD1, CYC1, CYGB, CYLD, CYP26A1,
CYP27A1, CYP2J34, CYREN, CYSRT1, CYTH1, CYTH2, CYTL1, DAB1, DAB2, DAB2IP, DAGLA, DALRD3, DAP3, DAPK1, DAXX, DBNDD1, DBP, DBT, DCAF11, DCAF13, DCAF15, DCAF6, DCAF7, DCAKD, DCBLD2,
DCHS1, DCLK2, DCLK3, DCN, DCPH1, DCPS, DCTD, DCUN1D2, DCUN1D3, DCUN1D4, DCUN1D5, DDB2, DDC, DDHD1, DDIT4L, DDO, DDOST, DDX1, DDX18, DDX20, DDX21, DDX25, DDX27, DDX31, DDX39A,
DDX42, DDX46, DDX49, DDX50, DDX51, DDX54, DDX55, DDX56, DDX59, DECR1, DECR2, DEDD, DEDD2, DEF6, DEF8, DEGS2, DEK, DELE1, DENND10, DENND11, DENND2A, DENND4A, DENND4B, DENR, DEPDC5,
DEPTOR, DERA, DES, DESI1, DESI2, DET1, DFFA, DGAT1, DGCR8, DGKA, DGKB, DGKD, DGKE, DGKG, DGKI, DGUOK, DHCR7, DHDDS, DHRS1, DHRS13, DHRS4, DHRS7, DHX15, DHX16, DHX32,
DHX34, DHX36, DHX38, DHX40, DHX57, DHX8, DIAPH1, DIO2, DIP2B, DIP2C, DIS3L, DIS3L2, DISP3, DIXDC1, DKC1, DLAT, DLC1, DLG1, DLG2, DLG3, DLG5, DLX1, DMAC2L, DMD, DMP1,
DMXL2, DNAJB11, DNAJB12, DNAJB14, DNAJC1, DNAJC10, DNAJC11, DNAJC14, DNAJC16, DNAJC17, DNAJC18, DNAJC2, DNAJC21, DNAJC27, DNAJC28, DNAJC3, DNAJC8, DNAL1, DNAL4, DNASE2, DNMT1, DNMT3A, DNPEP, DNPH1, DNTTIP1,
DNTTIP2, DOCK1, DOCK10, DOCK3, DOCK4, DOHH, DOK4, DOK5, DOK6, DOK7, DOLK, DOLPP1, DONSON, DPAGT1, DPF1, DPF2, DPH1, DPH5, DPH6, DPP10, DPP8, DPY19L1, DPY19L3, DPY19L4, DPYSL4,
DPYSL5, DR1, DRAM2, DRC10, DRC4, DRG1, DROSHA, DRP2, DSCAM, DSCAML1, DSTYK, DTD1, DTNA, DTNB, DTX1, DTX4, DUS4L, DUSP10, DUSP11, DUSP12, DUSP14, DUSP15, DUSP19, DUSP23, DUSP28,
DUSP4, DUSP5, DVL2, DVL3, DXO, DYNC1LI1, DYNC2I1, DYNC2I2, DYNLT1, DYRK1A, DYRK1B, DYRK2, DYRK3, E2F3, E2F4, E2F6, E4F1, EAF1, EAPP, EBAG9, EBF4, EBPL, ECD, ECE1, ECH1,
ECHDC1, ECHDC3, ECI2, ECPAS, EDC3, EDC4, EDEM2, EDEM3, EDRF1, EED, EEF1E1, EEF2K, EFCAB14, EFEMP1, EFEMP2, EFNA1, EFNA2, EFNA3, EFNA5, EFNB2, EFNB3, EFR3B, EFTUD2, EGFL8, EGLN3,
EGR3, EGR4, EHBP1L1, EHD2, EIF1AY, EIF2A, EIF2AK3, EIF2B1, EIF2B2, EIF2B3, EIF2B5, EIF2D, EIF2S1, EIF2S3, EIF3M, EIF4A3, EIF4E, EIF4E2, EIF4EBP1, EIF4EBP2, EIF4ENIF1, EIF5B, ELAC2, ELAPOR2, ELAVL1,
ELAVL2, ELF2, ELFN2, ELL2, ELMOD3, ELOA, ELOVL1, ELOVL2, ELOVL4, ELOVL6, ELP1, ELP2, ELP4, EMC1, EMC8, EMC9, EMG1, EMID1, EMILIN1, EML3, EMP2, EMX1, ENAH, ENG, ENO3,
ENOX1, ENPP6, ENTPD1, ENTPD3, ENTPD4, ENTREP3, EP300, EP400, EPB41L3, EPB41L4B, EPC1, EPC2, EPHA4, EPHA5, EPHA7, EPHB1, EPM2AIP1, EPRS1, EPS15L1, ERAL1, ERBB2, ERBIN, ERCC3, ERCC4, ERCC8,
ERF, ERGIC2, ERICH3, ERLIN2, ERO1A, ERO1B, ERP44, ESAM, ESF1, ESRRA, ESS2, ESYT2, ETF1, ETFDH, ETFRF1, ETHE1, ETNPPL, ETV1, ETV3, EVA1C, EVC, EXD2, EXO5, EXOC1, EXOC4,
EXOC5, EXOC6, EXOC6B, EXOSC1, EXOSC10, EXOSC2, EXOSC4, EXOSC5, EXOSC6, EXOSC8, EXOSC9, EXT1, EXT2, EXTL1, EXTL2, EXTL3, EYA2, EYA3, EZH1, F11R, F1RQ46_PIG, F1RUF1_PIG, F1RY71_PIG, F1RYH2_PIG, F1S0K0_PIG,
F1SB89_PIG, F1SBB9_PIG, F1SCQ0_PIG, F1SDC8_PIG, F1SF34_PIG, F1SHL4_PIG, F1SL35_PIG, F1SSK4_PIG, F3, FAABTP, FABP5, FADS1, FADS3, FAF1, FAF2, FAIM, FAM110B, FAM114A2, FAM120A, FAM120B, FAM124A, FAM133A, FAM133B, FAM135B, FAM13A,
FAM13B, FAM13C, FAM149A, FAM149B1, FAM151B, FAM168A, FAM169A, FAM171A1, FAM174A, FAM174B, FAM177A1, FAM184A, FAM193A, FAM193B, FAM199X, FAM204A, FAM20A, FAM20B, FAM20C, FAM216A, FAM217B, FAM219B, FAM222A, FAM222B, FAM234A,
FAM3A, FAM43B, FAM53B, FAM76A, FAM81A, FAM8A1, FAM91A1, FAN1, FAR1, FAR2, FARP1, FARS2, FARSA, FASTK, FASTKD1, FASTKD4, FASTKD5, FAXC, FBF1, FBH1, FBLN1, FBLN2, FBLN5, FBRS, FBXL17,
FBXL18, FBXL19, FBXL3, FBXL5, FBXL6, FBXO10, FBXO11, FBXO17, FBXO22, FBXO28, FBXO32, FBXO38, FBXO39, FBXO41, FBXO42, FBXO48, FBXO7, FBXO8, FBXW11, FBXW4, FBXW8, FBXW9, FCGR1A, FCHO1, FCHSD1,
FCHSD2, FDXR, FECH, FEM1B, FEN1, FERMT2, FERMT3, FEZF2, FGD1, FGD2, FGF14, FGF2, FGF9, FGFR1, FGFR1OP2, FGFR3, FGL2, FHL2, FHOD1, FHOD3, FIBP, FICD, FIG4, FILIP1, FITM2,
FKBP15, FKBP5, FKRP, FLAD1, FLNB, FLRT1, FLRT2, FLRT3, FLT1, FLT3, FLYWCH1, FLYWCH2, FMNL1, FMOD, FN1, FNBP1L, FNBP4, FNDC3A, FNDC9, FNIP1, FNTB, FOCAD, FOLR2, FOS, FOSL2,
FOXK1, FOXO1, FOXO3, FOXO4, FOXP1, FOXP4, FOXRED1, FOXRED2, FRA10AC1, FRG1, FRMD1, FRMD4B, FRMD5, FRMD6, FRMPD4, FRRS1L, FRS3, FRY, FRYL, FRZB, FSCN1, FSD1, FSTL5, FTSJ1, FTSJ3,
FUBP1, FUBP3, FUCA1, FUCA2, FUOM, FURIN, FUT1, FUT8, FXN, FXYD5, FYB1, FYRD1, FYTTD1, G0S2, G3BP1, G6PC3, GAA, GAB2, GABPA, GABRA2, GABRA4, GABRB2, GABRG1, GAD2, GADD45B,
GADD45G, GAK, GAL3ST1, GAL3ST3, GAL3ST4, GALC, GALE, GALK1, GALM, GALNS, GALNT1, GALNT10, GALNT13, GALNT14, GALNT15, GALNT16, GALNT18, GALNT2, GALNT7, GALNTL6, GALP, GALT, GAMT, GAPDHS, GAPVD1,
GAREM2, GARNL3, GARRE1, GASK1B, GATAD1, GATAD2A, GATAD2B, GATB, GATM, GBA2, GBE1, GBF1, GBP2, GCA, GCC2, GCLC, GCLM, GCN1, GDA, GDAP1, GDAP2, GDF10, GDF11, GDF9, GDPD5,
GEMIN2, GEMIN5, GEMIN6, GEMIN8, GET4, GFER, GFM1, GFOD1, GFPT2, GFRA2, GGA1, GGA2, GGA3, GGCT, GGH, GGNBP2, GGPS1, GIGYF2, GIMAP6, GINM1, GKAP1, GLCCI1, GLCE, GLE1, GLG1,
GLIPR2, GLIS2, GLMN, GLMP, GLO1, GLRB, GLS, GLT1D1, GLT8D1, GM2A, GMCL1, GMDS, GMFG, GMIP, GMNN, GMPPA, GMPR2, GMPS, GNA13, GNAI3, GNB2, GNG10, GNG13, GNL3, GNPAT,
GNPDA1, GNPDA2, GNPNAT1, GNS, GOLGA3, GOLGA4, GOLGA5, GOLGB1, GOLIM4, GOLM2, GOLPH3L, GOLT1B, GON4L, GOPC, GORASP1, GOSR1, GOSR2, GP1BB, GPAA1, GPALPP1, GPAM, GPANK1, GPAT4, GPATCH11, GPBP1,
GPBP1L1, GPC3, GPC4, GPCPD1, GPD1L, GPD2, GPER1, GPHN, GPKOW, GPN1, GPN3, GPR12, GPR137B, GPR143, GPR155, GPR158, GPR17, GPR173, GPR176, GPR22, GPR34, GPR61, GPR75, GPR83, GPR85,
GPS2, GPSM2, GPT, GRAMD1B, GRIA4, GRID1, GRIK1, GRIK2, GRIK3, GRIK4, GRIK5, GRK3, GRK4, GRM2, GRM5, GRM7, GRPEL2, GRWD1, GSDMD, GSDME, GSE1, GSG1L, GSK3B, GSKIP, GSPT2,
GSTK1, GSTO1, GTF2A1, GTF2A2, GTF2B, GTF2H1, GTF2H3, GTF3C1, GTF3C3, GTF3C5, GTF3C6, GTPBP1, GTPBP10, GTPBP8, GUCD1, GUCY1A1, GUCY1B1, GUSB, GYS1, GZF1, H1-0, H1-3, H2BC5, H3-3A, HACE1,
HACL1, HACL2, HADH, HAP1, HARS2, HAT1, HAUS1, HAUS2, HAUS8, HBS1L, HCCS, HCLS1, HCN1, HDAC11, HDAC3, HDAC6, HDDC2, HDDC3, HEATR5B, HEATR6, HEBP1, HEBP2, HECA, HECTD1, HECTD3,
HECTD4, HECW1, HEMK1, HEPACAM2, HERC1, HERC3, HERPUD2, HES1, HEXB, HEXIM2, HEY1, HGSNAT, HHATL, HHIP, HHIPL1, HIBCH, HID1, HIF1A, HIGD1B, HIKESHI, HINT3, HIP1, HIPK1, HIPK2, HIPK3,
HIRA, HIVEP2, HK3, HLA-DRA, HLCS, HLF, HLTF, HM13, HMBS, HMCES, HMGB2, HMGB3, HMGCLL1, HMGN4, HMGXB3, HNMT, HOGA1, HOMER2, HOMER3, HOMEZ, HP, HPS3, HPS4, HR, HRH1,
HRH2, HS1BP3, HS2ST1, HS3ST2, HS3ST5, HS6ST1, HS6ST2, HS6ST3, HSBP1L1, HSD11B1L, HSD17B11, HSD17B4, HSD17B7, HSDL1, HSDL2, HSF2, HSF2BP, HSPA14, HSPB6, HTD2, HTT, HYAL2, HYCC2, HYI, I3L7W9_PIG,
I3LAX9_PIG, I3LBH4_PIG, I3LCL5_PIG, I3LCT9_PIG, I3LDA9_PIG, I3LEF0_PIG, I3LH22_PIG, I3LKY7_PIG, I3LND9_PIG, I3LQ36_PIG, I3LQC1_PIG, I3LTW5_PIG, IARS1, IARS2, IBA57, IBTK, ICA1, ICAM3, ICAM5, ICE1, ICE1-2, ICMT, ICOSLG, ID1, ID4,
IDH1, IER3IP1, IFFO1, IFI30, IFI35, IFIT1, IFIT5, IFITM1, IFNGR1, IFRD1, IFRD2, IFT122, IFT140, IFT172, IFT20, IFT22, IFT27, IFT38, IFT43, IFT46, IFT52, IFT54, IFT80, IFT81, IGFBP4,
IGFBP5, IGFBP6, IGSF1, IGSF11, IGSF5, IKBKB, IKZF5, IL10RA, IL11RA, IL13RA1, IL17D, IL17RA, IL17RC, IL18, IL18BP, IL1RAP, IL33, IL6ST, ILDR2, IMMP1L, IMP4, IMPDH1, INCENP, ING2, ING4,
INIP, INO80B, INO80C, INPP1, INPP5J, INPP5K, INPPL1, INSIG1, INSR, INTS1, INTS10, INTS11, INTS14, INTS3, INTS4, INTS5, INTS6, INTS9, IPO11, IPO13, IPO7, IPO8, IPPK, IQCC, IQCE,
IQSEC3, IRAG2, IRAK1, IRAK2, IRAK4, IRF1, IRF2, IRF3, IRF9, ISCA2, ISG12(A), ISG20L2, ISLR, ISOC1, IST1, ITGA1, ITGA10, ITGA2B, ITGA3, ITGA6, ITGAM, ITGAV, ITGB1, ITGB2, ITGB5,
ITIH5, ITPR1, ITSN1, ITSN2, IZUMO4, JADE2, JADE3, JAG2, JAK3, JAKMIP1, JAKMIP2, JAKMIP3, JAM2, JARID2, JAZF1, JCAD, JCHAIN, JMJD1C, JMJD4, JMJD6, JMJD8, JOSD1, JPH1, JPT2, JUP,
K7GMK8_PIG, K7GNK3_PIG, KALRN, KANSL1, KANSL2, KAT14, KAT2B, KAT5, KAT6A, KAT7, KAT8, KATNA1, KATNAL1, KATNB1, KATNIP, KAZN, KBTBD2, KBTBD4, KBTBD7, KCNA3, KCNAB1, KCNAB3, KCNB2, KCNC1, KCNC2,
KCNC3, KCNC4, KCND2, KCNG1, KCNH2, KCNH3, KCNH4, KCNIP1, KCNJ11, KCNJ3, KCNK1, KCNK2, KCNK4, KCNMA1, KCNN1, KCNN2, KCNQ5, KCNT1, KCNT2, KCTD10, KCTD11, KCTD12, KCTD20, KCTD4, KCTD5,
KCTD6, KCTD7, KDM1A, KDM1B, KDM2A, KDM3A, KDM3B, KDM4B, KDM5B, KDM5C, KDM6A, KDM8, KDR, KDSR, KGD4, KHDC4, KHDRBS1, KHK, KHNYN, KIAA0319, KIAA0513, KIAA1217, KIAA1614, KIAA1671, KIF13A,
KIF13B, KIF21A, KIF21B, KIFC3, KIRREL3, KIT, KIZ, KLC4, KLF10, KLF13, KLF3, KLF6, KLF9, KLHDC10, KLHDC4, KLHDC8B, KLHDC9, KLHL13, KLHL15, KLHL18, KLHL20, KLHL23, KLHL25, KLHL26, KLHL29,
KLHL32, KLHL40, KLHL42, KLHL5, KLHL7, KLHL8, KLHL9, KMT2C, KMT2D, KMT2E, KMT5A, KMT5B, KNDC1, KPNA1, KPNA3, KPTN, KRAS, KRIT1, KRT10, KRT222, KRT25, KRT27, KSR1, KTI12, KTN1,
KYAT1, L2HGDH, L3MBTL2, LACTB2, LAGE3, LAMB1, LAMB2, LAMC1, LAMC2, LAMTOR3, LARP4B, LARS2, LAS1L, LAT2, LCN2, LCN9, LCP1, LDB1, LDB2, LDHD, LDLRAD3, LDLRAD4, LDLRAP1, LEMD2, LENG1,
LENG9, LEO1, LEPROT, LEPROTL1, LGALS3, LGALS8, LGALS9, LGALSL, LGI4, LGMN, LGR4, LHFPL4, LHX6, LIAS, LIAT1, LIFR, LIG3, LIMA1, LIMD2, LIMK2, LIMS1, LIMS2, LIN52, LIN54, LIN7C,
LIPA, LIPE, LITAF, LIX1L, LLPH, LMAN1, LMBR1, LMF2, LMNA, LMNB2, LMO1, LMO2, LMTK3, LNX1, LOC100127131, LOC100153205, LOC100153598, LOC100155738, LOC100157017, LOC100157391, LOC100511937, LOC100512181, LOC100512926, LOC100513346, LOC100513362,
LOC100513741, LOC100513767, LOC100514009, LOC100514323, LOC100514912, LOC100515551, LOC100516084, LOC100516891, LOC100517502, LOC100519177, LOC100520117, LOC100520248, LOC100520903, LOC100520992, LOC100521069, LOC100521688, LOC100521877, LOC100522080, LOC100522401, LOC100522887, LOC100523624, LOC100523747, LOC100523964, LOC100524737, LOC100525027,
LOC100525350, LOC100526209, LOC100620521, LOC100620532, LOC100620992, LOC100621389-2, LOC100621480, LOC100621521, LOC100621701, LOC100622590, LOC100622780, LOC100624035, LOC100624109-2, LOC100624149, LOC100624559, LOC100624648, LOC100626988, LOC100627283, LOC100738508, LOC100738642, LOC100738822, LOC100739490, LOC100739561, LOC100739719, LOC102159861,
LOC102162880, LOC102164650, LOC102167001, LOC106506400, LOC110255209, LOC110256581, LOC110259265, LOC397380, LONP1, LONRF1, LONRF3, LPAR1, LPCAT1, LPGAT1, LPIN1, LRATD1, LRATD2, LRCH4, LRFN1, LRFN2, LRFN3, LRFN5, LRIG1, LRP12, LRP4,
LRP5, LRP8, LRPPRC, LRRC1, LRRC14, LRRC20, LRRC24, LRRC28, LRRC39, LRRC3B, LRRC41, LRRC42, LRRC4C, LRRC57, LRRC7, LRRC71, LRRC75A, LRRC8A, LRRC8C, LRRFIP1, LRRFIP2, LRRN1, LRRN2, LRRN3, LRRTM3,
LRRTM4, LRSAM1, LRTM2, LSG1, LSM14B, LSM3, LSM5, LSM6, LSS, LTA4H, LTBP3, LTBR, LTC4S, LTN1, LTO1, LTV1, LUC7L, LUZP1, LUZP2, LXN, LYL1, LYPD1, LYPLA1, LYPLA2, LYRM1,
LYRM7, LYSET, LZTFL1, LZTR1, LZTS2, MACF1, MACROD1, MACROD2, MAD1L1, MAD2L1, MAD2L2, MADD, MAFK, MAGEH1, MAGEL2, MAGI1, MAGI2, MAGIX, MAGOH, MAGOHB, MAGT1, MAIP1, MAK16, MAMDC4, MAMLD1,
MAN1C1, MAN2A1, MAN2B1, MAN2C1, MAP1S, MAP2K5, MAP2K6, MAP3K12, MAP3K3, MAP3K4, MAP3K5, MAP4K2, MAPDA, MAPK14, MAPK1IP1L, MAPK6, MAPK9, MAPKAP1, MAPKAPK2, MAPKAPK3, MAPKAPK5, MARCHF3, MARCHF4, MARCHF5, MARCHF7,
MARCHF8, MARK1, MARK2, MARS1, MAST2, MATK, MATN2, MAVS, MBD1, MBD2, MBD6, MBIP, MBNL1, MBNL2, MBTPS1, MCCC1, MCCC2, MCEE, MCHR1, MCL1, MCM3AP, MCMBP, MCOLN1, MCRIP2, MCRS1,
MCTP1, MCU, MDC1, MDGA2, ME1, ME2, ME3, MECP2, MED10, MED11, MED12, MED15, MED16, MED17, MED18, MED19, MED21, MED25, MED27, MED30, MED31, MED6, MED7, MED8, MEDAG,
MEGF8, MEGF9, MEIS3, MEMO1, MEN1, MESD, MESP1, MESP2, METAP1D, METAP2, METTL13, METTL14, METTL18, METTL21A, METTL22, METTL23, METTL3, METTL5, METTL6, METTL8, MEX3C, MEX3D, MFAP3L, MFSD1, MFSD11,
MFSD12, MFSD2A, MGARP, MGAT2, MGAT4B, MGAT5, MGME1, MGMT, MGP, MGST2, MIA3, MIB1, MICAL3, MICALL2, MICU3, MID2, MIDN, MIER1, MIER2, MIGA1, MIGA2, MIMS2, MINDY1, MINDY3, MINPP1,
MIOS, MIPEP, MISP3, MITD1, MIX23, MKKS, MKLN1, MKNK1, MKNK2, MKRN2, MLH1, MLLT1, MLLT3, MLST8, MLX, MMAB, MMADHC, MMD2, MMGT1, MMP14, MMP15, MMP17, MMP2, MMP24, MMS19,
MMUT, MN1, MOB3A, MOB4, MOCS1, MOCS3, MOGS, MON1A, MON1B, MON2, MORC2, MORC3, MORN2, MOSPD1, MOSPD2, MOSPD3, MOXD1, MPDU1, MPDZ, MPG, MPHOSPH10, MPHOSPH8, MPND, MPP3, MPPED2,
MPZL1, MRC2, MRI1, MRM1, MRM3, MROH1, MRPL1, MRPL10, MRPL11, MRPL16, MRPL17, MRPL19, MRPL32, MRPL35, MRPL36, MRPL39, MRPL44, MRPL47, MRPL48, MRPL49, MRPL50, MRPL52, MRPL55, MRPL9, MRPS14,
MRPS17, MRPS18A, MRPS18B, MRPS2, MRPS22, MRPS27, MRPS28, MRPS31, MRPS35, MRPS5, MRPS9, MRRF, MRS2, MRTFA, MRTFB, MSANTD1, MSANTD2, MSANTD3-TMEFF1, MSANTD4, MSH4, MSI1, MSI2, MSL1, MSL2, MSMB,
MSN, MST1, MT1A, MTA2, MTA3, MTARC1, MTARC2, MTCH2, MTCL1, MTCL2, MTCP1, MTDH, MTERF2, MTERF3, MTF2, MTFMT, MTFP1, MTFR1, MTFR1L, MTG1, MTHFD1, MTHFD1L, MTIF2, MTM1, MTMR1,
MTMR10, MTMR2, MTMR3, MTMR4, MTMR7, MTO1, MTOR, MTREX, MTRF1, MTRF1L, MTRR, MTSS1, MTUS1, MTX2, MVB12B, MVK, MVP, MXD1, MXD4, MXI1, MXRA8, MYBPC2, MYBPH, MYC, MYCBP2,
MYD88, MYEF2, MYH14, MYH7, MYH7B, MYL1, MYL11, MYL2, MYL6, MYL9, MYLIP, MYO10, MYO16, MYO1B, MYO1C, MYO1D, MYO1E, MYO5A, MYO6, MYO9B, MYOZ1, MYPOP, MYRIP, MYSM1, N4BP1,
NAA15, NAA20, NAA30, NAA40, NAA50, NAAA, NAB1, NABP1, NADK2, NAF1, NAGK, NAGLU, NAGPA, NALCN, NALF1, NALF2, NAMPT, NANOS1, NANS, NAPEPLD, NAT10, NAT9, NAV1, NAV2, NAXE,
NBAS, NBN, NCAM2, NCAPH2, NCBP1, NCBP2, NCBP3, NCEH1, NCF1, NCF4, NCK1, NCKAP5L, NCKIPSD, NCLN, NCMAP, NCOA1, NCOA2, NCOA5, NCOA6, NCOR2, NDOR1, NDP, NDRG4, NDUFAF1, NDUFAF2,
NDUFAF4, NDUFAF5, NDUFB11, NDUFC2, NECAP2, NECTIN1, NECTIN2, NECTIN3, NEDD4L, NEIL2, NEK3, NEK4, NEK6, NEK7, NEK9, NELFA, NEMF, NENF, NEO1, NET1, NETO1, NETO2, NEU1, NEURL4, NF1,
NF2, NFASC, NFE2L2, NFKBIA, NFKBIE, NFKBIL1, NFRKB, NFS1, NFX1, NFYB, NGB, NGDN, NGLY1, NHSL3, NIBAN2, NIF3L1, NIM1K, NIP7, NIPAL3, NIPBL, NIPSNAP3A, NIT1, NIT2, NKAIN1, NKAP,
NKAPD1, NKIRAS2, NKRF, NKTR, NKX2-2, NLE1, NLGN1, NLGN3, NMD3, NME3, NME5, NME6, NME7, NMNAT2, NMT2, NNT, NOAZFP, NOB1, NOC2L, NOC4L, NOCT, NOL11, NOL3, NOL4, NOL4L,
NOL8, NOL9, NOLC1, NOM1, NOP14, NOP2, NOP56, NOP58, NOPCHAP1, NOS1AP, NOS3, NOSIP, NOTCH3, NOVA2, NPAS2, NPAT, NPC1, NPEPL1, NPHP1, NPLOC4, NPM3, NPR2, NPRL3, NPTX2, NPY1R,
NPY5R, NQO1, NR1D2, NR1H3, NR2C2, NR2E1, NR2F2, NR2F6, NR3C1, NR4A2, NRARP, NRAS, NRBF2, NRCAM, NRDC, NRF1, NRG1, NRG3, NRG4, NRIP2, NRIP3, NRXN3, NSD1, NSD2, NSD3,
NSMCE4A, NSRP1, NSUN2, NSUN5, NT5C2, NT5C3A, NT5DC1, NT5DC3, NT5E, NT5M, NTHL1, NTMT1, NTNG1, NTNG2, NTRK3, NTSR2, NUB1, NUBP1, NUBP2, NUCB2, NUDCD2, NUDT13, NUDT15, NUDT18, NUDT2,
NUDT22, NUDT6, NUMB, NUMBL, NUP133, NUP153, NUP155, NUP188, NUP214, NUP35, NUP50, NUP62, NUP98, NUS1, NVL, NXF1, NXN, NXPE3, NXPH1, NXPH2, OAF, OAS2, OAZ3, OBI1, OBSL1,
OCLN, OCRL, ODAD2, ODAD4, ODF2, ODF2L, ODR4, OFD1, OGA, OGDHL, OGFOD2, OGFOD3, OGN, OLFM3, OLFML2B, OPA1, ORAI3, ORC3, ORC4, ORC5, ORMDL1, ORMDL2, OSBP, OSBP2, OSBPL5,
OSBPL6, OSBPL8, OSBPL9, OSGIN2, OSTC, OSTF1, OSTM1, OTC, OTUD6B, OTUD7A, OTUD7B, OTULIN, OTULINL, OXCT1, OXNAD1, OXSM, P2RX4, P2RX7, P2RY12, P3H1, P4HA1, PAAF1, PABPC4, PACC1, PACSIN2,
PAK1IP1, PAK2, PAK5, PAK6, PALLD, PALS1, PALS2, PAN3, PANK1, PANK2, PANK3, PANK4, PAPSS2, PAQR3, PAQR4, PARD3, PARG, PARN, PARP2, PARP4, PARVA, PARVB, PATL1, PATZ1, PAX6,
PAXBP1, PBDC1, PBLD, PBX1, PCBP3, PCCB, PCDH10, PCDH17, PCDH7, PCF11, PCGF3, PCID2, PCIF1, PCM1, PCMTD1, PCNA, PCNX2, PCNX3, PCNX4, PCOLCE, PCSK7, PCYOX1, PCYT1A, PCYT1B, PDCD10,
PDCD6IP, PDCD7, PDCL, PDE10A, PDE12, PDE1A, PDE4D, PDE7A, PDE7B, PDE8A, PDE8B, PDGFA, PDGFB, PDGFC, PDGFRA, PDGFRB, PDGFRL, PDHX, PDIA4, PDK1, PDK3, PDK4, PDLIM4, PDLIM5, PDPN,
PDPR, PDS5B, PDZD8, PDZRN3, PECAM1, PECR, PEDS1, PELI1, PELO, PEMT, PER2, PEX11A, PEX12, PEX13, PEX16, PEX2, PEX3, PEX5, PEX5L, PEX6, PEX7, PFDN4, PFKFB3, PGAM2, PGAP3,
PGM2L1, PGM3, PHC1, PHF1, PHF11, PHF12, PHF13, PHF14, PHF2, PHF20L1, PHF21A, PHF23, PHF24, PHKA2, PHKB, PHKG2, PHLDA1, PHLDA2, PHOSPHO1, PHOSPHO2, PHRF1, PHYHD1, PHYKPL, PI4K2A, PI4KB,
PIAS1, PIAS3, PIAS4, PIDD1, PIGB, PIGF, PIGH, PIGL, PIGO, PIGQ, PIGU, PIGX, PIH1D1, PIH1D2, PIK3C2B, PIK3C3, PIK3CA, PIK3CD, PIK3R2, PIK3R4, PIM2, PIM3, PIN4, PINX1, PIP4P1,
PIP4P2, PIP5K1A, PIP5K1B, PIR, PITPNM2, PITPNM3, PITRM1, PKD1, PKD2, PKDCC, PKIB, PKMYT1, PKN1, PKNOX2, PKP3, PLA2G4A, PLA2G6, PLA2G7, PLA2R1, PLAA, PLAT, PLCB1, PLCB3, PLCB4, PLCD3,
PLCG1, PLCH1, PLCH2, PLCL1, PLCL2, PLD4, PLEK, PLEKHA1, PLEKHA5, PLEKHA6, PLEKHA8, PLEKHH1, PLEKHJ1, PLEKHM1, PLEKHO1, PLEKHO2, PLGRKT, PLK3, PLK4, PLK5, PLOD1, PLOD2, PLP2, PLPBP, PLPP2,
PLPP4, PLPP7, PLPPR1, PLPPR5, PLSCR3, PLXDC1, PLXNA1, PLXNA2, PLXNA3, PLXNB1, PLXNB3, PLXNC1, PLXND1, PM20D1, PMM2, PMS1, PMS2, PMVK, PNKD, PNKP, PNMA8A, PNN, PNO1, PNOC, PNP,
PNPLA8, PNPT1, PODN, PODXL, POFUT1, POFUT2, POFUT4, POGK, POGLUT1, POGZ, POLA2, POLB, POLD2, POLD4, POLDIP3, POLG, POLR1A, POLR1B, POLR1C, POLR1E, POLR2A, POLR2B, POLR2C, POLR2I, POLR2M

Term: occipital lobe
This lobe is located at the back of the head and is involved in vision and reading.
Identifier: BTO:0000293
Parent terms: part of cerebral lobe
